Curated Gene Ontology annotations of one organism
Evidence codes: EXP inferred from experiment; IDA direct assay; ISS sequence or structural similarity

3-alpha-hydroxycholanate dehydrogenase activity (molecular function, GO:0047043)
- baiA (3alpha-hydroxysteroid dehydrogenase): enables, IDA (part of bile acid metabolic process; has input lithocholate; has output 3-oxo-5beta-cholanate) PMID:35296854

L-tryptophan decarboxylase activity (molecular function, GO:0036469)
- RUMGNA_01526 (Tryptophan decarboxylase): enables, IDA (part of obsolete L-tryptophan metabolic process; has input L-tryptophan zwitterion; has output tryptaminium) PMID:25263219

N-acetylneuraminate lyase activity (molecular function, GO:0008747)
- nanA (N-acetylneuraminate lyase): enables, EXP PMID:31636419

NAD binding (molecular function, GO:0051287)
- RUMGNA_02585 (7beta-hydroxysteroid dehydrogenase): enables, ISS

oxidoreductase activity, acting on the CH-OH group of donors, NAD or NADP as acceptor (molecular function, GO:0016616)
- RUMGNA_00694 (3beta-hydroxysteroid dehydrogenase): enables, IDA (part of bile acid metabolic process; has input 3-oxo-5beta-cholanate; has output isolithocholate) PMID:35296854

steroid dehydrogenase activity, acting on the CH-OH group of donors, NAD or NADP as acceptor (molecular function, GO:0033764)
- RUMGNA_02585: enables, IDA PMID:23729502

bile acid metabolic process (biological process, GO:0008206)
- RUMGNA_00694: involved in, IDA PMID:35296854
- baiA: involved in, IDA PMID:35296854

obsolete L-tryptophan metabolic process (biological process, GO:0006568)
- RUMGNA_01526: involved in, IDA PMID:25263219

Organism: Mediterraneibacter gnavus ATCC 29149
